# spinal nerve

Organism: Mus musculus
Source: Alliance of Genome Resources curated wild-type expression
Aspect: anatomical structure

Genes expressed here (89):
- Ackr1 (atypical chemokine receptor 1): (TS21, immunohistochemistry) PMID:11444905
- Adamts5 (ADAM metallopeptidase with thrombospondin type 1 motif 5): (TS21, immunohistochemistry) PMID:19250981
- App (amyloid beta precursor protein): (TS17, immunohistochemistry) PMID:8207383
- Atxn7 (ataxin 7): (TS19, immunohistochemistry) PMID:12039035; (TS21, immunohistochemistry) PMID:12039035
- Blk (Blk proto-oncogene, Src family tyrosine kinase): (TS17, immunohistochemistry)
- Bmp6 (bone morphogenetic protein 6): (TS17, immunohistochemistry) PMID:8421061
- Calca (calcitonin/calcitonin-related polypeptide, alpha): (TS26, immunohistochemistry) PMID:26403381; (TS27, immunohistochemistry) PMID:26403381; 3 more
- Cdh2 (cadherin 2): (TS20, immunohistochemistry) PMID:9240562
- Cdh6 (cadherin 6): (TS20, RNA in situ) PMID:10757804
- Clca3a1 (chloride channel accessory 3A1): (TS21, RNA in situ) PMID:19210762
- Cntn2 (contactin 2): (TS21, immunohistochemistry) PMID:8089271; (TS20, immunohistochemistry) PMID:8089271
- Col4a1 (collagen, type IV, alpha 1): (TS20, RNA in situ) PMID:8359228
- Crabp1 (cellular retinoic acid binding protein I): (TS17, immunohistochemistry) PMID:1966832
- Cryab (crystallin, alpha B): (TS19, RNA in situ) PMID:8989522
- Cxcl15 (C-X-C motif chemokine ligand 15): (TS20, immunohistochemistry) PMID:10714680
- Cxcr4 (C-X-C motif chemokine receptor 4): (TS20, RNA in situ) PMID:10479460
- Dab1 (disabled 1): (TS17, immunohistochemistry) PMID:9009273
- Dhh (desert hedgehog): (TS22, RNA in situ) PMID:7589793
- Dst (dystonin): (TS27, immunohistochemistry) PMID:9242412
- Egr2 (early growth response 2): (TS26, immunohistochemistry) PMID:19922439; (TS20, RNA in situ) PMID:19243017; 3 more
- Emp1 (epithelial membrane protein 1): (TS17, immunohistochemistry) PMID:10521561; (TS23, immunohistochemistry) PMID:10521561
- Ephb2 (Eph receptor B2): (TS20, immunohistochemistry) PMID:8134103; (TS17, immunohistochemistry) PMID:8134103; 1 more
- Esrra (estrogen related receptor, alpha): (TS23, RNA in situ) PMID:9271417
- Fabp7 (fatty acid binding protein 7, brain): (TS19, immunohistochemistry) PMID:11156606; (TS20, immunohistochemistry) PMID:11156606
- Fgr (FGR proto-oncogene, Src family tyrosine kinase): (TS20, immunohistochemistry)
- Foxk2 (forkhead box K2): (TS21, RT-PCR) PMID:9211987
- Gap43 (growth associated protein 43): (TS20, immunohistochemistry) PMID:12106019
- Gask1b (golgi associated kinase 1B): (TS22, RNA in situ) PMID:18956345
- Hbb-b1 (hemoglobin, beta adult major chain): (TS20, RNA in situ) PMID:19243017
- Hbb-y (hemoglobin Y, beta-like embryonic chain): (TS20, RNA in situ) PMID:19243017
- Hdgfl3 (HDGF like 3): (TS19, immunohistochemistry) PMID:19237540
- Hey1 (hairy/enhancer-of-split related with YRPW motif 1): (TS19, RNA in situ) PMID:10415358
- Hey2 (hairy/enhancer-of-split related with YRPW motif 2): (TS17, RNA in situ) PMID:10415358; (TS17, RNA in situ) PMID:19243017; 5 more
- Heyl (hairy/enhancer-of-split related with YRPW motif-like): (TS22, RNA in situ) PMID:19243017; (TS20, RNA in situ) PMID:19243017; 3 more
- Isl1 (ISL1 transcription factor, LIM/homeodomain): (TS17, immunohistochemistry) PMID:8555108
- Itga6 (integrin alpha 6): (TS20, RNA in situ) PMID:12843252
- Itgb1 (integrin beta 1 (fibronectin receptor beta)): (TS20, RNA in situ) PMID:12843252
- Kif21a (kinesin family member 21A): (TS21, immunohistochemistry) PMID:22465342
- Lamb1 (laminin B1): (TS20, RNA in situ) PMID:8359228
- Lamc1 (laminin, gamma 1): (TS20, RNA in situ) PMID:8359228
- Lgi4 (leucine-rich repeat LGI family, member 4): (TS17, knock-in reporter) PMID:21068328; (TS21, knock-in reporter) PMID:21068328
- Lhx1 (LIM homeobox protein 1): (TS20, knock-in reporter) PMID:10943837
- Lmo4 (LIM domain only 4): (TS19, RNA in situ) PMID:9736723
- Lyn (Lyn proto-oncogene, Src family tyrosine kinase): (TS20, immunohistochemistry)
- Mapk1 (mitogen-activated protein kinase 1): (TS17, immunohistochemistry) PMID:12925581
- Mapk3 (mitogen-activated protein kinase 3): (TS17, immunohistochemistry) PMID:12925581
- Mapk8ip3 (mitogen-activated protein kinase 8 interacting protein 3): (TS21, immunohistochemistry) PMID:11274738
- Metrn (meteorin, glial cell differentiation regulator): (TS20, RNA in situ) PMID:19243017
- Mfng (MFNG O-fucosylpeptide 3-beta-N-acetylglucosaminyltransferase): (TS17, RNA in situ) PMID:9187150
- Mpz (myelin protein zero): (TS20, RNA in situ) PMID:10757804
- Nefh (neurofilament, heavy polypeptide): (TS20, immunohistochemistry) PMID:8575331
- Nefm (neurofilament, medium polypeptide): (TS23, immunohistochemistry) PMID:20692345; (TS17, immunohistochemistry) PMID:17490632; 24 more
- Ngf (nerve growth factor): (TS17, immunohistochemistry) PMID:8907554
- Nid1 (nidogen 1): (TS20, RNA in situ) PMID:8359228
- Npr3 (natriuretic peptide receptor 3): (TS20, RNA in situ) PMID:19243017; (TS17, RNA in situ) PMID:19243017; 1 more
- Nrg1 (neuregulin 1): (TS22, RNA in situ) PMID:8095334
- Nrp1 (neuropilin 1): (TS20, immunohistochemistry) PMID:8575331; (TS19, immunohistochemistry) PMID:8748368
- Ntrk1 (neurotrophic tyrosine kinase, receptor, type 1): (TS19, immunohistochemistry) PMID:10964465
- Ntrk2 (neurotrophic tyrosine kinase, receptor, type 2): (TS28, knock-in reporter) PMID:25525881; (TS21, immunohistochemistry) PMID:30628891
- Pdgfa (platelet derived growth factor, alpha): (TS21, immunohistochemistry) PMID:1324805
- Pdgfb (platelet derived growth factor subunit B): (TS20, immunohistochemistry) PMID:1324805; (TS21, immunohistochemistry) PMID:1324805
- Pdgfrb (platelet derived growth factor receptor, beta polypeptide): (TS21, immunohistochemistry) PMID:1324805
- Plp1 (proteolipid protein (myelin) 1): (TS20, RNA in situ) PMID:7869079
- Plpp3 (phospholipid phosphatase 3): (TS18, immunohistochemistry) PMID:19123136
- Postn (periostin, osteoblast specific factor): (TS24, immunohistochemistry) PMID:18040074; (TS20, RNA in situ) PMID:15907457; 1 more
- Pou3f1 (POU domain, class 3, transcription factor 1): (TS24, immunohistochemistry) PMID:38791273
- Prnp (prion protein): (TS21, RNA in situ) PMID:1353438; (TS20, immunohistochemistry) PMID:17504807
- Prss56 (serine protease 56): (TS17, RNA in situ) PMID:19243017; (TS22, RNA in situ) PMID:19243017; 1 more
- S100b (S100 protein, beta polypeptide, neural): (TS23, immunohistochemistry) PMID:19345204; (TS26, immunohistochemistry) PMID:19345204
- Sema6a (sema domain, transmembrane domain (TM), and cytoplasmic domain, (semaphorin) 6A): (TS20, RNA in situ) PMID:19243017
- Sema6d (sema domain, transmembrane domain (TM), and cytoplasmic domain, (semaphorin) 6D): (TS20, RNA in situ) PMID:19243017
- Slitrk2 (SLIT and NTRK-like family, member 2): (TS19, RNA in situ) PMID:14550773; (TS22, RNA in situ) PMID:14550773
- Slitrk6 (SLIT and NTRK-like family, member 6): (TS17, RNA in situ) PMID:14643680
- Sncg (synuclein, gamma): (TS27, immunohistochemistry) PMID:14585981
- Sox10 (SRY (sex determining region Y)-box 10): (TS17, RNA in situ) PMID:9560246; (TS17, RNA in situ) PMID:9760192; 8 more
- Sox2 (SRY (sex determining region Y)-box 2): (TS21, immunohistochemistry) PMID:38791273; (TS24, immunohistochemistry) PMID:38791273; 1 more
- Sparc (secreted acidic cysteine rich glycoprotein): (TS28, immunohistochemistry) PMID:18366138
- Synm (synemin, intermediate filament protein): (TS27, immunohistochemistry) PMID:16817202; (TS21, immunohistochemistry) PMID:16817202; 2 more
- Tcf12 (transcription factor 12): (TS21, RT-PCR) PMID:9418957
- Tfap2a (transcription factor AP-2, alpha): (TS20, RT-PCR) PMID:11553286; (TS19, RNA in situ) PMID:1989904
- Tle4 (transducin-like enhancer of split 4): (TS26, immunohistochemistry) PMID:38791273; (TS24, immunohistochemistry) PMID:38791273; 1 more
- Trp53inp2 (transformation related protein 53 inducible nuclear protein 2): (TS17, RNA in situ) PMID:17238154; (TS19, RNA in situ) PMID:17238154; 3 more
- Ttc3 (tetratricopeptide repeat domain 3): (TS19, RNA in situ) PMID:10473140
- Tuba4a (tubulin, alpha 4A): (TS21, immunohistochemistry) PMID:28555754; (TS19, immunohistochemistry) PMID:28555754; 2 more
- Tubb3 (tubulin, beta 3 class III): (TS20, immunohistochemistry) PMID:33369884; (TS20, immunohistochemistry) PMID:10595511; 12 more
- Uchl1 (ubiquitin carboxy-terminal hydrolase L1): (TS19, immunohistochemistry) PMID:7600671
- Vtn (vitronectin): (TS20, immunohistochemistry) PMID:17504807
- Wif1 (Wnt inhibitory factor 1): (TS20, RNA in situ) PMID:19243017
- Wnk1 (WNK lysine deficient protein kinase 1): (TS28, RNA in situ) PMID:23451271

Further genes annotated to more specific terms (34):
Megf9, Ebf1, Gpc1, Stx1a, Zdhhc2, Mtmr2, Ncam1, Adgrl2, Col28a1, Sema3b, Syt2, Sv2c, Syn1, Sv2b, Lama2, Lmx1b, Syn3, Mbp, Dnajb5, Syn2, Sv2a, Dag1, Eya2, Nedd4, Ptprj,
Syp, Adcyap1, Lama4, Dlg1, Itgb4, Dnm1, Ngfr, Fam181b, Epha4

Identifier: EMAPA:16989
Parent terms: is a nerve; is a spinal ganglion or nerve; part of spinal component of peripheral nervous system
Child terms with annotated genes: segmental spinal nerve (33); accessory nerve (10); phrenic nerve (11); intercostal nerve (10)
